NAD biosynthetic process (GO:0009435)
Saccharomyces cerevisiae, YeastEnrichr library GO Biological Process 2018

Set type: genes annotated to a Gene Ontology biological process

Genes (10):
BNA6, POF1, NMA2, NRK1, BNA7, QNS1, NPT1, NMA1, PNP1, URH1
